TACC1
Homo sapiens, Harmonizome dataset Pathway Commons Protein-Protein Interactions

transforming, acidic coiled-coil containing protein 1. This locus may represent a breast cancer candidate gene. It is located close to FGFR1 on a region of chromosome 8 that is amplified in some breast cancers. Three transcript variants encoding different isoforms have been found for this gene. [provided by RefSeq, Apr 2009] (NCBI Entrez Gene Database, 6867)

Link: http://www.ncbi.nlm.nih.gov/gene/6867
Set type: interacting protein
Association: protein-protein associations from low-throughput or high-throughput protein-protein interaction data
Measurement: association by data aggregation

Genes (23):
- AURKA (aurora kinase A)
- AURKB (aurora kinase B)
- AURKC (aurora kinase C)
- BARD1 (BRCA1 associated RING domain 1)
- BRCA1 (BRCA1 DNA repair associated)
- BRCA2 (BRCA2 DNA repair associated)
- C12orf57 (chromosome 12 open reading frame 57)
- CDK17 (cyclin dependent kinase 17)
- CKAP5 (cytoskeleton associated protein 5)
- HTT (huntingtin)
- ITSN2 (intersectin 2)
- KAT2A (lysine acetyltransferase 2A)
- KDM1A (lysine demethylase 1A)
- LSM7 (LSM7 homolog, U6 small nuclear RNA and mRNA degradation associated)
- MEMO1 (mediator of cell motility 1)
- NHERF1 (NHERF family PDZ scaffold protein 1)
- NIF3L1 (NGG1 interacting factor 3 like 1)
- PLXNB2 (plexin B2)
- S100A11 (S100 calcium binding protein A11)
- SNRPG (small nuclear ribonucleoprotein polypeptide G)
- TDRD7 (tudor domain containing 7)
- UBC (ubiquitin C)
- YEATS4 (YEATS domain containing 4)
